# positive regulation of extracellular exosome assembly

Organism: Gallus gallus
Source: Gene Ontology annotations
Aspect: biological process
Evidence codes: IBA biological aspect of ancestor; IEA electronic annotation

Any process that activates or increases the frequency, rate or extent of extracellular vesicular exosome assembly.

Genes annotated directly (3):
- SDC4 (syndecan 4): involved in, IBA; IEA
- SDCBP (syndecan binding protein): involved in, IEA
- SDC1 (syndecan 1): involved in, IBA; IEA

Identifier: GO:1903553
Synonyms: up regulation of extracellular vesicular exosome assembly; up-regulation of extracellular vesicular exosome assembly; upregulation of extracellular vesicular exosome assembly
Parent terms: is a positive regulation of organelle assembly; is a regulation of extracellular exosome assembly
Regulates: positively regulates extracellular exosome assembly
